NONHSAG000542
Homo sapiens, miEAA, NPInter mature

microRNAs (2):
hsa-miR-1224-3p, hsa-miR-532-3p
